Organism: Saccharomyces cerevisiae S288C
Source: Gene Ontology annotations
Aspect: biological process
Evidence codes: IMP mutant phenotype

Genes annotated directly (7):
- ATG1 (serine/threonine protein kinase ATG1): involved in, IMP PMID:32788210
- ATG14 (Atg14p): involved in, IMP PMID:32788210
- ATG5 (Atg5p): involved in, IMP PMID:32788210
- VPS15 (ubiquitin-binding serine/threonine protein kinase VPS15): involved in, IMP PMID:32788210
- VPS30 (beclin 1): involved in, IMP PMID:32788210
- VPS34 (phosphatidylinositol 3-kinase VPS34): involved in, IMP PMID:32788210
- VPS38 (Vps38p): involved in, IMP PMID:32788210

GO term: cellular response to potassium ion starvation
Any process that results in a change in state or activity of a cell (in terms of movement, secretion, enzyme production, gene expression, etc.) as a result of deprivation of potassium ions.
Identifier: GO:0051365
Synonyms: cellular response to K+ ion deprivation; cellular response to K+ ion starvation; cellular response to potassium ion deprivation; cellular response to potassium starvation
Parent terms: is a cellular response to starvation
